Relations of Homo sapiens NPHP1 in curated interaction databases, through Pathway Commons

NPHP1 interacts with ADAM12 (IntAct) [PMID 25825872]; ADAM15 (IntAct/BioGRID/HPRD) [PMID 16374509, 25825872]; ADAM19 (IntAct) [PMID 25825872]; AGK (IntAct/BioGRID) [PMID 26638075]; AGT (IntAct) [PMID 32814053]; AHI1 (IntAct) [PMID 23532844]; ARHGAP32 (BioGRID) [PMID 18477472]; ASAP1 (IntAct) [PMID 16636290]; ATP2B1 (IntAct/BioGRID) [PMID 26638075]; BAG2 (IntAct/BioGRID) [PMID 26638075]; BAIAP2L1 (IntAct/BioGRID) [PMID 26638075]; BCAR1 (BioGRID/HPRD) [PMID 10739664, 11493697, 18477472]; BCAS3 (IntAct/BioGRID) [PMID 26638075]; BCAS4 (BioGRID) [PMID 26638075]; CACYBP (IntAct/BioGRID) [PMID 26638075]; CBL (IntAct/BioGRID) [PMID 26638075]; CCT2 (IntAct) [PMID 32814053]; CEP128 (IntAct/BioGRID) [PMID 26638075]; CEP164 (BioGRID) [PMID 22863007]; CEP170 (IntAct/BioGRID) [PMID 26638075]; CHTOP (IntAct/BioGRID) [PMID 26638075]; CLTC (IntAct/BioGRID) [PMID 26638075]; COPA (IntAct/BioGRID) [PMID 26638075]; DBT (IntAct/BioGRID) [PMID 26638075]; DNAAF10 (IntAct/BioGRID) [PMID 26638075].
NPHP1 interacts with DNAJC7 (IntAct/BioGRID) [PMID 28514442, 33961781]; DNM2 (IntAct/BioGRID) [PMID 26638075]; DNMBP (IntAct/BioGRID) [PMID 26638075]; DYNC1H1 (IntAct/BioGRID) [PMID 26638075]; ECD (IntAct/BioGRID) [PMID 26638075]; FBXO7 (BioGRID) [PMID 27503909]; FCHO2 (IntAct/BioGRID) [PMID 26638075]; FKBP4 (IntAct/BioGRID) [PMID 26638075]; FLG (BioGRID) [PMID 33961781]; FLII (IntAct/BioGRID) [PMID 26638075]; FLNA (BioGRID/HPRD) [PMID 12006559]; FLNB (BioGRID/HPRD) [PMID 12006559]; FLNC (HPRD) [PMID 12006559]; GARS1 (IntAct/BioGRID) [PMID 26638075]; GPATCH1 (IntAct/BioGRID) [PMID 26638075]; HK1 (IntAct/BioGRID) [PMID 26638075]; HSDL2 (IntAct/BioGRID) [PMID 26638075]; HYOU1 (IntAct/BioGRID) [PMID 26638075]; IDH3B (IntAct/BioGRID) [PMID 26638075]; INVS (BioGRID/HPRD) [PMID 12872123]; IQGAP1 (IntAct/BioGRID) [PMID 26638075]; KCNA5 (IntAct/BioGRID) [PMID 28514442, 33961781]; KDELR2 (IntAct/BioGRID) [PMID 26638075]; KHDRBS1 (BioGRID) [PMID 22745667]; KLKB1 (IntAct) [PMID 32814053].
NPHP1 interacts with LPL (IntAct) [PMID 32814053]; MED28 (IntAct/BioGRID) [PMID 16964398]; MOB4 (IntAct/BioGRID) [PMID 26638075]; NARS1 (IntAct/BioGRID) [PMID 26638075]; NDUFS3 (IntAct/BioGRID) [PMID 26638075]; NDUFV1 (IntAct/BioGRID) [PMID 26638075]; NNT (IntAct/BioGRID) [PMID 26638075]; NPHP3 (BioGRID/HPRD) [PMID 12872122]; NPHP4 (IntAct/BioGRID/HPRD) [PMID 12244321, 15661758, 21357692, 26638075, 27173435, 33961781]; NUDCD3 (IntAct/BioGRID) [PMID 26638075]; PAK2 (HPRD) [PMID 16374509]; PDRG1 (IntAct/BioGRID) [PMID 26638075]; PHACTR4 (IntAct/BioGRID) [PMID 26638075]; PIH1D1 (IntAct/BioGRID) [PMID 26638075]; PKD1 (IntAct/BioGRID) [PMID 20856870]; POLR2E (IntAct/BioGRID) [PMID 26638075]; PRRC2A (IntAct/BioGRID) [PMID 26638075]; PSMD14 (IntAct/BioGRID) [PMID 26638075]; PSMD7 (IntAct/BioGRID) [PMID 26638075]; PTK2B (IntAct/BioGRID/HPRD) [PMID 11493697, 21357692]; RAB35 (IntAct/BioGRID) [PMID 26638075]; RAB3GAP1 (IntAct/BioGRID) [PMID 26638075]; RAB6A (IntAct/BioGRID) [PMID 26638075]; RPAP3 (IntAct/BioGRID) [PMID 26638075]; RPGR (IntAct/BioGRID) [PMID 20664800, 28514442, 33961781].
NPHP1 interacts with RPGRIP1L (IntAct/BioGRID) [PMID 26638075, 27173435, 33961781]; RUVBL1 (IntAct) [PMID 29959317]; SEC23IP (IntAct/BioGRID) [PMID 26638075]; SEC63 (IntAct/BioGRID) [PMID 26638075]; SH3D19 (IntAct/BioGRID) [PMID 26638075]; SNX9 (IntAct/BioGRID) [PMID 26638075]; SPATA7 (IntAct) [PMID 29899041]; SRSF2 (IntAct/BioGRID) [PMID 26638075]; TIGD5 (BioGRID) [PMID 33961781]; TM9SF3 (IntAct/BioGRID) [PMID 26638075]; TMEM237 (IntAct/BioGRID) [PMID 26638075, 33961781]; TMEM256 (IntAct/BioGRID) [PMID 26638075]; TNK2 (BioGRID) [PMID 18477472, 21309750]; TNRC6B (IntAct/BioGRID) [PMID 26638075]; TNS1 (BioGRID/HPRD) [PMID 11493697]; TTC3 (BioGRID) [PMID 33961781]; TTLL12 (IntAct/BioGRID) [PMID 26638075]; TUBB (BioGRID/HPRD) [PMID 12872123]; UBQLN4 (IntAct/BioGRID/HPRD) [PMID 16713569]; UNC45A (IntAct/BioGRID) [PMID 26638075]; UQCRC1 (IntAct/BioGRID) [PMID 26638075, 32814053]; URI1 (IntAct/BioGRID) [PMID 26638075]; USP22 (IntAct/BioGRID) [PMID 26638075]; UXT (IntAct/BioGRID) [PMID 26638075]; VHL (IntAct) [PMID 32814053].
NPHP1 interacts with WDR41 (IntAct/BioGRID) [PMID 26638075]; WDR83 (IntAct/BioGRID) [PMID 26638075]; XPO7 (IntAct/BioGRID) [PMID 26638075]; ZNF282 (BioGRID) [PMID 33961781]; ZNF746 (BioGRID) [PMID 33961781].
NPHP1 is in a complex with AHI1 (CORUM) [PMID 23532844]; BCAR1 (CORUM) [PMID 15661758]; NPHP4 (IntAct/CORUM) [PMID 14681455, 15661758, 17558407, 28401750]; PKD1 (CORUM) [PMID 20856870]; RPGRIP1L (IntAct) [PMID 14681455, 17558407, 28401750].